Disease: Nephronophthisis 1
Species: Homo sapiens
Database: DisGeNET, all sources
UMLS: C4551979
Class: Disease or Syndrome

Score 0.3 or more (2):
- NPHP1 (nephrocystin 1)
- IQCB1 (IQ motif containing B1)

Score below 0.1, mostly text-mined (16):
- NXPH1 (neurexophilin 1)
- ANPEP (alanyl aminopeptidase, membrane)
- MUC1 (mucin 1, cell surface associated)
- UMOD (uromodulin)
- INVS (inversin)
- STS (steroid sulfatase)
- BCL2 (BCL2 apoptosis regulator)
- CTNNB1 (catenin beta 1)
- ACE (angiotensin I converting enzyme)
- IL1A (interleukin 1 alpha)
- PAX2 (paired box 2)
- VIM (vimentin)
- MLYCD (malonyl-CoA decarboxylase)
- NPHP3 (nephrocystin 3)
- TINAG (tubulointerstitial nephritis antigen)
- LINC01672 (long independently transcribed non-coding RNA 1672)
